serine-type exopeptidase activity (GO:0070008)
Caenorhabditis elegans, WormEnrichr library Coexpression Predicted GO Molecular Function 2018

Set type: genes predicted for the term from their co-expression with genes already linked to it

Genes (186):
aat-6 abhd-3.2 abt-4 AC3.5 acl-7 aco-2 acox-1.2 acox-1.4 acox-1.5 ads-1 aldo-1 alh-12 alh-3 alh-6 amt-4 anmt-2 apy-1 aqp-7 aqp-8 asb-2 asg-2 asp-1 asp-2 asp-3 asp-5
asp-6 B0303.11 bar-1 bcat-1 best-14 bli-3 C04E12.4 C05C8.7 C14H10.3 C18B2.5 C26B9.5 C31H5.6 C38H2.2 C45E5.1 cah-4 cept-1 cest-1.2 cest-13 cest-2.2 cpna-1 cpr-4 cpr-5 cpz-2 csq-1 ctsa-1.1
ctsa-1.2 ctsa-2 ctsa-3.1 ctsa-4.1 cyp-33C9 cyp-35A2 daf-22 daf-9 dhcr-24 dhs-3 dnpp-1 dpyd-1 ech-5 eelo-2 elo-2 elo-3 elo-5 elo-6 eppl-1 eps-8 exc-15 F09E5.3 F19C7.2 F22E12.1 F32H5.1
F35C8.5 F56F10.1 fard-1 fshr-1 fut-8 gba-1 gba-4 gcp-2.1 gcst-1 ges-1 gldc-1 glt-1 gly-5 gly-8 gon-1 got-1.2 gst-36 gta-1 haao-1 haf-4 haf-9 hex-2 him-4 hmit-1.3 hpd-1
hrg-7 hyl-2 inx-16 ipgm-1 itr-1 K02F3.2 K12H4.7 kat-1 kcc-1 kcc-2 ketn-1 lev-11 ltah-1.2 mca-2 mct-3 mct-4 mppa-1 mrp-1 mrp-3 mup-2 mxl-3 myrf-1 nas-37 nep-2 nhr-8
nhx-2 nhx-8 nkb-3 oatr-1 pbo-4 pcp-1 pcp-2 pcp-3 pcp-4 pept-1 pgp-12 pgp-3 pmt-1 pmt-2 prdh-1 R07E3.1 R09F10.1 rhr-1 sdha-1 slc-36.2 slcf-1 sma-5 spl-1 sulp-7 T10H10.2
T16G12.1 tba-4 tdo-2 tnt-2 tpi-1 trak-1 twk-34 ugt-12 ugt-16 ugt-17 ugt-2 ugt-21 ugt-22 ugt-44 ugt-48 ugt-58 ugt-65 unc-54 vha-11 vha-12 vha-16 vha-4 vha-5 vha-6 Y16B4A.2
Y32F6A.4 Y32F6A.5 Y32F6B.1 Y47G6A.19 Y47G6A.5 Y7A5A.1 ZC434.9 zip-3 zipt-13 zipt-2.1 zmp-3
